Organism: Homo sapiens
Source: Probes & Drugs

Targets (33):
- ADRA2B (adrenoceptor alpha 2B): biochemical pActivity 5.09
- ADRA2C (adrenoceptor alpha 2C): biochemical pActivity 4.57
- CHRM1 (cholinergic receptor muscarinic 1): biochemical pActivity 4.92
- CHRM3 (cholinergic receptor muscarinic 3): biochemical pActivity 5.27
- CHRM5 (cholinergic receptor muscarinic 5): cellular pActivity 5.54
- CHRNA1 (cholinergic receptor nicotinic alpha 1 subunit): biochemical pActivity 4.57
- CHRNA3 (cholinergic receptor nicotinic alpha 3 subunit): cellular pActivity 5.75
- CHRNA4 (cholinergic receptor nicotinic alpha 4 subunit): biochemical pActivity 5.28
- CHRNA7 (cholinergic receptor nicotinic alpha 7 subunit): biochemical pActivity 7.02; cellular pActivity 6.94
- CHRNB1 (cholinergic receptor nicotinic beta 1 subunit): biochemical pActivity 4.57
- CHRNB2 (cholinergic receptor nicotinic beta 2 subunit): biochemical pActivity 4.26
- CHRNB4 (cholinergic receptor nicotinic beta 4 subunit): cellular pActivity 5.75
- CHRND (cholinergic receptor nicotinic delta subunit): biochemical pActivity 4.57
- CHRNG (cholinergic receptor nicotinic gamma subunit): biochemical pActivity 4.57
- CYP2D6 (cytochrome P450 family 2 subfamily D member 6 (gene/pseudogene)): biochemical pActivity 4.5
- CYP3A4 (cytochrome P450 family 3 subfamily A member 4): biochemical pActivity 6.3
- ERBB2 (erb-b2 receptor tyrosine kinase 2): binding agent
- GABRA1 (gamma-aminobutyric acid type A receptor subunit alpha1): biochemical pActivity 6.3
- GLRA1 (glycine receptor alpha 1): antagonist
- GLRA2 (glycine receptor alpha 2): antagonist
- GLRB (glycine receptor beta): antagonist
- HRH1 (histamine receptor H1): biochemical pActivity 4.92
- HTR1A (5-hydroxytryptamine receptor 1A): biochemical pActivity 8.28
- HTR2B (5-hydroxytryptamine receptor 2B): cellular pActivity 4.82
- HTR3A (5-hydroxytryptamine receptor 3A): antagonist; biochemical pActivity 8.55
- HTR3B (5-hydroxytryptamine receptor 3B): biochemical pActivity 8.78; cellular pActivity 8.42
- HTR3C (5-hydroxytryptamine receptor 3C): antagonist; biochemical pActivity 9.24; cellular pActivity 7.48; drug target
- HTR3D (5-hydroxytryptamine receptor 3D): antagonist; biochemical pActivity 9.24; cellular pActivity 7.48; drug target
- HTR3E (5-hydroxytryptamine receptor 3E): antagonist; biochemical pActivity 9.24; cellular pActivity 7.48; drug target
- HTR4 (5-hydroxytryptamine receptor 4): antagonist; biochemical pActivity 6.7
- KCNH2 (potassium voltage-gated channel subfamily H member 2): biochemical pActivity 6.02
- MAPT (microtubule associated protein tau): biochemical pActivity 4.4
- SLC6A4 (solute carrier family 6 member 4): biochemical pActivity 6.0; cellular pActivity 6.45

Compound: tropisetron
